NT5DC1 (Homo sapiens): relations recorded in curated interaction databases

NT5DC1 interacts with ACACB (BioGRID) [PMID 33961781]; BRD4 (BioGRID) [PMID 32416067]; CCNF (BioGRID) [PMID 36114006]; CFTR (IntAct) [PMID 36012204]; DDA1 (BioGRID) [PMID 37689310]; ECHS1 (BioGRID) [PMID 35831314]; GFAP (IntAct/BioGRID) [PMID 26186194, 28514442]; GPAT2 (BioGRID) [PMID 33961781]; HBD (BioGRID) [PMID 26186194]; HSP90AA4P (IntAct) [PMID 28514442]; LRRK2 (IntAct) [PMID 31046837]; MYC (BioGRID) [PMID 29467282]; NIF3L1 (BioGRID) [PMID 22939629]; OGT (BioGRID) [PMID 32994395]; PHKA1 (BioGRID) [PMID 26186194, 28514442, 33961781]; PKLR (IntAct/BioGRID) [PMID 26186194, 28514442]; PRKN (BioGRID) [PMID 35256949]; SRM (BioGRID) [PMID 22939629]; TGOLN2 (BioGRID) [PMID 35696571]; TRABD (BioGRID) [PMID 33961781]; TRIM67 (BioGRID) [PMID 36215168]; UBA3 (BioGRID) [PMID 22939629]; UCHL3 (BioGRID) [PMID 22939629]; VCP (BioGRID) [PMID 29540532].